Cell type: Activated T cell, Pancreas
Species: Mus musculus
Database: CellMarker 2.0
Cell Ontology: CL:0000084
Papers: Loss of Rnf43 Accelerates Kras-Mediated Neoplasia and Remodels the Tumor Immune Microenvironment in Pancreatic Adenocarcinoma. Gastroenterology 2022 (PMID 34973294)
Tissue: Pancreas
Condition: normal

Marker genes (4):
- Gzmb (granzyme B): experiment (PMID 34973294)
- Ccl5 (C-C motif chemokine ligand 5): experiment (PMID 34973294)
- Cd8: experiment (PMID 34973294)
- Gzma (granzyme A): experiment (PMID 34973294)
